Gene set: commissural neuron axon guidance (GO:0071679)
Species: Danio rerio
Database: FishEnrichr library GO Biological Process GeneRIF
Set type: genes linked to the term through PubMed papers that mention both

Genes (18):
- arnt2 (aryl hydrocarbon receptor nuclear translocator 2)
- boc (BOC cell adhesion associated, oncogene regulated)
- dcc (DCC netrin 1 receptor)
- efnb2a (ephrin B2a)
- fzd3a (frizzled class receptor 3a)
- lhx2b (LIM homeobox 2b)
- ntn5 (netrin 5)
- pitpnaa (phosphatidylinositol transfer protein, alpha a)
- robo2 (roundabout, axon guidance receptor, homolog 2 (Drosophila))
- robo3 (roundabout, axon guidance receptor, homolog 3 (Drosophila))
- scrib (scribble planar cell polarity protein)
- sema3d (sema domain, immunoglobulin domain (Ig), short basic domain, secreted, (semaphorin) 3D)
- shha (sonic hedgehog signaling molecule a)
- sim1a (SIM bHLH transcription factor 1a)
- slit1a (slit homolog 1a (Drosophila))
- slit2 (slit homolog 2 (Drosophila))
- slit3 (slit homolog 3 (Drosophila))
- vangl2 (VANGL planar cell polarity protein 2)
